# HOXA1 (homeobox A1)

Organism: Homo sapiens
Source: ChEA3 tissue library, muscle
Content: genes co-expressed with the factor in samples of this tissue

Co-expressed genes (300):
HOXB8, TOP1MT, TVP23C-CDRT4, HOXB9, HOXB6, CDX2, ACTG1, AP2B1, MIS18A, PABPC1, DNMT3B, PPAT, C18orf54, PAX2, HMX1, ALX1, NPM1, HNRNPA1, TLX1, SRSF9, RPS3, ZIC3, UNC45A, POC1A, FANCG,
NUDT10, NUS1, C5orf34, WNT5A, DONSON, RCC2, PRDM4, SAAL1, CDCA5, SLC25A24, ETS1, HNRNPC, PLAC1, AGBL5, SSRP1, HAUS6, LIN28A, SULT4A1, ZWILCH, TRIM6, URAD, SPDL1, NUDT11, RAET1K, RCN1,
SRPK1, PACC1, SUPT16H, CELSR3, ARSL, SMOX, LIN28B, SRP72, CENPH, CHEK1, RUMY1, PAICS, SSB, MELK, TRAFD1, SMIM15, TP53, MANF, HOXB5, CDCA7, CNTROB, SPIN4, ARL6IP6, NUAK2, SLC7A3,
SV2A, MSANTD3-TMEFF1, TIAM1, RP11-423H2.1, MND1, RUMY2, MCMBP, KCNK5, DTYMK, SNRPA, MASTL, RMI2, NR0B1, COPZ1, CDT1, HPS3, NUF2, CDK1, SMARCD1, PRELID3B, RACK1, NCAPG2, SNRPB, UNC119B, RUMY4,
BTG3, HPCAL1, ANP32B, MCHR1, RAN, BORA, RFWD3, PTBP1, CENPK, THOC3, GFRA3, TSPAN5, KIF5C, NEIL3, TAF1A, SP9, STK16, HNRNPR, NEMP1, FN3KRP, KHDRBS1, TDP1, RPL29P19, RNF182, HNRNPA1P10,
FAM86DP, ZNF215, SLC35F2, GART, DTL, RAB8A, NRM, HOXA11, DLG4, LMX1B, CENPI, NLE1, SEPTIN6, CCT2, NBPF8, AATF, PTGES3, LTA4H, SF3B4, PRAC2, TICRR, API5, RPL4, CDK2, HOXB7,
RAD54L, CDC25C, PRKCSH, DENR, DHX40, HDAC1, CCT8, WDHD1, FBL, SH3BP1, KCNQ2, NKRF, PCNA, SPCS3, PTPN12, TUBB2B, GGH, DCLRE1B, ASIC2, GMPS, RECQL4, ARCN1, PSRC1, RAB1A, MAD2L1,
MKS1, ARHGAP19, ADSS2, PYGL, UGDH, KIFC1, CSNK2A2, EFHD2, INTS14, RFC3, ULBP3, NXT2, PHGDH, CDC6, SLC39A2, RFC5, RHEBP2, MAD2L2, GOLM1, DLK2, FANCI, DNAJC9, C9orf40, HSD17B11, FMN2,
TIMELESS, ISL2, SRSF7, FANCA, TARS1, STIL, NCAPD3, BLM, ZIC2, SMARCA5, DZIP1, GMPR2, CNOT6, NOB1, JPT2, PSMC3IP, DEPDC1B, SAE1, RNASEH2A, NECAP2, MTFR2, CBX3, ERCC6L, SCML2, GPRIN1,
IFT57, ZWINT, RAD51AP1, HSPA14, TTK, NHLH2, PRR35, RAB28, EPOP, RPSA, NIPSNAP1, PLD2, REN, PDCD4, PPA1, TLE3, RPL7A, PTPRA, ERLIN1, FAM86C1P, TOPBP1, KDELR1, FUCA2, NUP160, NCAPH,
DSN1, CNN3, NAP1L1, RAB34, PRMT2IP, KIF4A, RPL6, SPTLC1, CDC7, GULP1, GNL3LP1, HOXD11, MRGBP, ESPL1, NUDT21, GLA, HSP90B1, TBL2, BAX, RHBDL3, ILF2, HMGN1, DUSP5P1, GMDS, CEP72,
NUP50, ASF1B, SF3B2, RRP1B, SHISA5, PCLAF, PLPP6, PLK4, XRCC6, PABIR2, SEPTIN3, UTP18, ELK3, CDC20, HMMR, EIF2S3, PRC1, NCBP2, TCFL5, POLA2, SLC50A1, PMAIP1, BBS7, PGRMC1, DLL3
